# dapagliflozin

Organism: Homo sapiens
Source: DrugCentral

Targets (4):
- SLC5A1 (solute carrier family 5 member 1): pIC50 8.49; transporter
- SLC5A11 (solute carrier family 5 member 11): pIC50 6.42; transporter
- SLC5A2 (solute carrier family 5 member 2): inhibitor; mechanism of action; pIC50 9.3; transporter
- SLC5A4 (solute carrier family 5 member 4): pIC50 8.87; transporter
